Organism: Drosophila melanogaster
Source: Gene Ontology annotations
Aspect: cellular component
Evidence codes: IBA biological aspect of ancestor; IEA electronic annotation; ISS sequence or structural similarity; NAS non-traceable author statement

Genes annotated directly (4):
- cm (carmine): part of, NAS PMID:11598180; IBA
- g (garnet): part of, NAS PMID:11598180; NAS PMID:9303295; IEA; IBA
- or (orange): part of, NAS PMID:11598180; IEA; ISS PMID:11598180
- rb (ruby): part of, NAS PMID:11598180; IEA; ISS PMID:11598180

GO term: AP-3 adaptor complex
A heterotetrameric AP-type membrane coat adaptor complex that consists of beta3, delta, mu3 and sigma3 subunits and is found associated with endosomal membranes. AP-3 does not appear to associate with clathrin in all organisms. In at least humans, the AP-3 complex can be heterogeneric due to the existence of multiple subunit isoforms encoded by different genes (beta3A and beta3B, mu3A and mu3B, and sigma3A and sigma3B).
Identifier: GO:0030123
Parent terms: is a AP-type membrane coat adaptor complex
